Organism: Homo sapiens
Source: Enrichr library Orphanet Augmented 2021
Set type: genes associated with a disease
Resource: http://www.orphadata.org/

Genes (101):
- ADCY6 (adenylate cyclase 6)
- AMOTL2 (angiomotin like 2)
- ANTXR1 (ANTXR cell adhesion molecule 1)
- APOD (apolipoprotein D)
- ARHGEF37 (Rho guanine nucleotide exchange factor 37)
- BCHE (butyrylcholinesterase)
- CACNA2D1 (calcium voltage-gated channel auxiliary subunit alpha2delta 1)
- CADPS2 (calcium dependent secretion activator 2)
- CAP2 (cyclase associated actin cytoskeleton regulatory protein 2)
- CBX3P7 (CBX3 pseudogene 7)
- COL12A1 (collagen type XII alpha 1 chain)
- COL16A1 (collagen type XVI alpha 1 chain)
- COL4A5 (collagen type IV alpha 5 chain)
- CPE (carboxypeptidase E)
- CRYAB (crystallin alpha B)
- DAB2IP (DAB2 interacting protein)
- DCT (dopachrome tautomerase)
- DDR2 (discoidin domain receptor tyrosine kinase 2)
- DIO2 (iodothyronine deiodinase 2)
- DSTN (destrin, actin depolymerizing factor)
- EFEMP1 (EGF-like fibulin extracellular matrix protein 1)
- EGFR (epidermal growth factor receptor)
- ENAH (ENAH actin regulator)
- ENTREP1 (endosomal transmembrane epsin interactor 1)
- FERMT2 (FERM domain containing kindlin 2)
- FIGN (fidgetin, microtubule severing factor)
- FKBP9 (FKBP prolyl isomerase 9)
- FRMD6 (FERM domain containing 6)
- GLI3 (GLI family zinc finger 3)
- GNG12 (G protein subunit gamma 12)
- GPR37 (G protein-coupled receptor 37)
- HMCN1 (hemicentin 1)
- HR (HR lysine demethylase and nuclear receptor corepressor)
- HSPA12A (heat shock protein family A (Hsp70) member 12A)
- HSPB8 (heat shock protein family B (small) member 8)
- IGFBP5 (insulin like growth factor binding protein 5)
- IGSF3 (immunoglobulin superfamily member 3)
- KCNIP3 (potassium voltage-gated channel interacting protein 3)
- KCNS3 (potassium voltage-gated channel modifier subfamily S member 3)
- KIAA1217 (KIAA1217)
- KPLCE (KPRP N-terminal and LCE C-terminal like protein)
- LAMB2 (laminin subunit beta 2)
- LCE1A (late cornified envelope 1A)
- LCE2A (late cornified envelope 2A)
- LCE2B (late cornified envelope 2B)
- LCE2C (late cornified envelope 2C)
- LCE2D (late cornified envelope 2D)
- LCE6A (late cornified envelope 6A)
- LGI3 (leucine rich repeat LGI family member 3)
- LIFR (LIF receptor subunit alpha)
- LIMCH1 (LIM and calponin homology domains 1)
- LRIG3 (leucine rich repeats and immunoglobulin like domains 3)
- LRP4 (LDL receptor related protein 4)
- LURAP1L (leucine rich adaptor protein 1 like)
- MPDZ (multiple PDZ domain crumbs cell polarity complex component)
- NCKAP1 (NCK associated protein 1)
- NCKAP5 (NCK associated protein 5)
- NFIB (nuclear factor I B)
- NR2F2 (nuclear receptor subfamily 2 group F member 2)
- NUAK1 (NUAK family kinase 1)
- PACSIN3 (protein kinase C and casein kinase substrate in neurons 3)
- PARVA (parvin alpha)
- PCDH7 (protocadherin 7)
- PCDHB4 (protocadherin beta 4)
- PCDHGC3 (protocadherin gamma subfamily C, 3)
- PDZRN3 (PDZ domain containing ring finger 3)
- PLP1 (proteolipid protein 1)
- PLS3 (plastin 3)
- PPIC (peptidylprolyl isomerase C)
- PPP1R3C (protein phosphatase 1 regulatory subunit 3C)
- PPP2R3A (protein phosphatase 2 regulatory subunit B''alpha)
- PRICKLE2 (prickle planar cell polarity protein 2)
- PTPN21 (protein tyrosine phosphatase non-receptor type 21)
- RBFOX2 (RNA binding fox-1 homolog 2)
- RHBDF1 (rhomboid 5 homolog 1)
- RXRG (retinoid X receptor gamma)
- S100A16 (S100 calcium binding protein A16)
- SDR9C7 (short chain dehydrogenase/reductase family 9C member 7)
- SERTAD4 (SERTA domain containing 4)
- SH3D19 (SH3 domain containing 19)
- SHROOM2 (shroom family member 2)
- SLC24A5 (solute carrier family 24 member 5)
- SLC45A2 (solute carrier family 45 member 2)
- SLC7A2 (solute carrier family 7 member 2)
- SNAI2 (snail family transcriptional repressor 2)
- SRPX (sushi repeat containing protein X-linked)
- STK32A (serine/threonine kinase 32A)
- TACC2 (transforming acidic coiled-coil containing protein 2)
- TANC1 (tetratricopeptide repeat, ankyrin repeat and coiled-coil containing 1)
- TBX2 (T-box transcription factor 2)
- TEAD1 (TEA domain transcription factor 1)
- TJP1 (tight junction protein 1)
- TMEM54 (transmembrane protein 54)
- TRAM1L1 (translocation associated membrane protein 1 like 1)
- TRIM63 (tripartite motif containing 63)
- TRPM1 (transient receptor potential cation channel subfamily M member 1)
- TUSC3 (tumor suppressor candidate 3)
- TYR (tyrosinase)
- TYRP1 (tyrosinase related protein 1)
- WWTR1 (WW domain containing transcription regulator 1)
- YAP1 (Yes1 associated transcriptional regulator)

Gene list: Oculocutaneous albinism type 3 ORPHA:79433
